GO term: ERBB3:ERBB2 complex
Species: Bos taurus
Database: Gene Ontology annotations
Description: A heterodimeric complex between the tyrosine kinase receptor ERBB2 and a ligand-activated receptor ERBB3. ERBB2, which does not bind any known ligand, is activated through formation of a heterodimer with another ligand-activated ERBB family member such as ERBB3.
Identifier: GO:0038143
Parent terms: is a plasma membrane signaling receptor complex
Aspect: cellular component
Evidence codes: IEA electronic annotation

Genes annotated directly (1):
- ERBB2 (erb-b2 receptor tyrosine kinase 2): part of, IEA
